Organism: Homo sapiens
Source: Harmonizome dataset GeneRIF Biological Term Annotations
Set type: biological term
Association: gene-biological term associations from literature-supported statements describing functions of genes
Measurement: association by literature curation

Genes (7):
CASP9, GMEB1, COMT, HDAC2, NQO1, HCRTR1, SULT1A3

Gene set: sknmc
